Organism: Homo sapiens
Source: miEAA, miRBase Seed family mature

microRNAs (1):
- hsa-miR-874-5p

microRNA set: GGCCCCA
